Organism: Homo sapiens
Source: Harmonizome dataset DrugBank Drug Targets
Set type: drug
Association: protein-drug associations by manual literature curation
Measurement: association by literature curation

Genes (9):
ADRA2C, ADRA1A, ADRB2, ADRA2A, ADRB1, ADRB3, ADRA2B, ADRA1D, ADRA1B

Set: Mephentermine
Link: http://www.drugbank.ca/drugs/DB01365
